Organism: Sus scrofa
Source: miEAA, miRBase Seed family mature

microRNAs (1):
- ssc-miR-4331-3p

microRNA set: GUGGCUG
